Organism: Danio rerio
Source: Alliance of Genome Resources curated wild-type expression
Aspect: zebrafish anatomy

Genes expressed here (4):
- kiss1ra (KISS1 receptor a): (Adult, immunohistochemistry) PMID:31471710
- mir92b (microRNA 92b): (Adult, RNA in situ) PMID:17711588
- pink1 (PTEN induced kinase 1): (Adult, immunohistochemistry) PMID:20600915
- pcdh19 (protocadherin 19): (Adult, RNA in situ) PMID:25612302

Structure: stratum griseum centrale
Identifier: ZFA:0001350
Parent terms: is a anatomical entity; is a portion of tissue; part of tectal neuropile
